Organism: Homo sapiens
Source: MSigDB 2026.2.Hs, GO biological process

Members (18):
- KIT (KIT proto-oncogene, receptor tyrosine kinase)
- IL3 (interleukin 3)
- TAL1 (TAL bHLH transcription factor 1, erythroid differentiation factor)
- ZFPM1 (zinc finger protein, FOG family member 1)
- KDR (kinase insert domain receptor)
- HSCB (HscB mitochondrial iron-sulfur cluster cochaperone)
- SH2B3 (SH2B adaptor protein 3)
- KDM1A (lysine demethylase 1A)
- ATF4 (activating transcription factor 4)
- KITLG (KIT ligand)
- LMO2 (LIM domain only 2)
- FLT3LG (fms related receptor tyrosine kinase 3 ligand)
- THOC5 (THO complex subunit 5)
- KMT2A (lysine methyltransferase 2A)
- BLOC1S2 (biogenesis of lysosomal organelles complex 1 subunit 2)
- VEGFA (vascular endothelial growth factor A)
- TGFBR2 (transforming growth factor beta receptor 2)
- TPO (thyroid peroxidase)

Set: GOBP_EMBRYONIC_HEMOPOIESIS
embryonic hemopoiesis
Exact source: GO:0035162
